pnmt
Homo sapiens, Harmonizome dataset GeneRIF Biological Term Annotations

phenylethanolamine N-methyltransferase. The product of this gene catalyzes the last step of the catecholamine biosynthesis pathway, which methylates norepinephrine to form epinephrine (adrenaline). The enzyme also has beta-carboline 2N-methyltransferase activity. This gene is thought to play a key step in regulating epinephrine production. Alternatively spliced transcript variants have been found for this gene. [provided by RefSeq, Nov 2012] (NCBI Entrez Gene Database, 5409)

Set type: biological term
Association: gene-biological term associations from literature-supported statements describing functions of genes
Measurement: association by literature curation

Genes (4):
PGAP3 MIEN1 PNMT COMT
